Set: Dermatomyositis_Muscle - Striated (Skeletal) (MMHCC)_GSE5370
Species: Homo sapiens
Database: Harmonizome dataset GEO Signatures of Differentially Expressed Genes for Diseases
Study: GSE5370
Link: http://www.ncbi.nlm.nih.gov/geo/query/acc.cgi?acc=GSE5370
Set type: disease perturbation
Association: gene-disease associations by differential expression of gene following disease perturbation
Measurement: gene expression by microarray

Increased expression (300):
MFAP1, KIAA0232, IKBKG, NACC2, FEN1, TDG, TRAPPC8, HOXC6, CBX1, PUS7, SON, APMAP, MTR, NUP153, ARHGAP1, SYNRG, MORF4L1, EIF4ENIF1, RPL26L1, ZCCHC10, SUZ12, MED13, ACBD3, USP16, RAC1,
MTCH1, ARFGAP2, PRPF3, SNRPA1, LSM14A, YPEL5, ASXL2, RRAGA, HMGN2, BARD1, ATP5IF1, SAP18, TOP2B, NUP43, DDX21, DROSHA, FN3KRP, RNF103, GALNT11, DCLRE1C, PPME1, RAP2C, PLA2G4C, RPIA, DMXL1,
EDF1, MORF4L2, RBM39, PSMC1, DDX47, GMFG, TBC1D12, CAMLG, PTK2B, TALDO1, SRP54, GTPBP8, OBI1, AXIN1, VPS26A, LCMT1, RAF1, BCAS2, SLTM, SMC5, RSBN1, ADH5, TACC2, TARDBP, PIGN,
RAP1B, BNIP3L, SERP1, RNF139, PWP1, NPTN, TCIRG1, ING3, SRP19, PRDX1, DIP2C, GOSR1, STAU1, DDX18, KARS1, NAIP, DLG5, PTRH2, SLBP, DNAJC8, EIF3D, VPS4B, RNF4, UNC50, ZNF189,
PDSS1, PJA1, SEH1L, PNISR, MAT2B, CTCF, ATG4B, DPM1, ANKRD27, ZC3H4, SLK, SNUPN, NCOA6, KCMF1, LITAF, ACSL3, UBR7, DENR, BRD1, MICAL3, ABCB7, THUMPD1, DGLUCY, TSC22D1, ZNF292,
GTF2IRD1, MAEA, NDUFS6, EIF5B, BLCAP, CCT6A, HMGN1, CDK8, SPG11, TXNDC15, PGM3, JAK1, UNC13C, JPT2, GMNN, EXOSC10, CEP350, ANKHD1, RNH1, PSMA4, MYCBP2, SURF1, MAP3K4, USP7, ICAM3,
FBXL5, BTG1, ZNF184, CBX7, AKAP8, GGNBP2, NSA2, MRTFB, EIF3B, TFB2M, NADSYN1, KMT5B, FTO, HIVEP2, FNBP1L, TRA2B, CYB5R3, MRPS14, HSPD1, SEC61B, UBQLN2, RYBP, GPM6B, PCCB, TFPT,
TBCD, CSE1L, THAP11, ENOX2, RBM15, NUP133, MCM2, FAM131A, TERF2IP, EHBP1, EDC4, SAE1, MAIP1, FTH1, SHLD2, LYPLA2, SEC13, TNPO1, BEX3, SPCS1, SNRPD3, DCPH1, BMI1, ANKRD6, MRPL39,
C1orf174, TDP2, MARCHF8, DHX16, PCNA, MPHOSPH9, LUC7L2, LONP1, KHNYN, PNRC2, IMPDH2, UBE2Q1, SYNCRIP, CKLF, DYNLT1, CHCHD7, GNL2, YTHDF1, PXDC1, SEC14L1, FBXW2, SHQ1, WDR3, PIP4K2C, GTF2E1,
DRC5, RPP40, PRR13, FBXO7, TXNL1, GMPR2, USP13, SDCBP, GNE, MDN1, NOTCH2NLA, TAF1D, ITGB5, CIRBP, LOC100272216, DEK, CLPX, SV2B, CARS2, CZIB, RETSAT, DAD1, MB, PARK7, UPF3B,
PSMG2, PTBP2, PSMD2, KLC1, NCOA4, CSTF1, TTC19, ABCC4, DOCK4, XPOT, NDUFA6, CIAO2B, MTDH, SNRPG, FANCL, LRRC47, TBCE, NUP88, SNRK, CDIPT, RPLP0, POLR2B, CREG1, SNRPD1, GBE1,
HNRNPA3, RNF38, RBM6, TRIT1, LSM1, CRNKL1, ANKRD28, DNMT1, EIF3H, HARS2, RNF114, CETN2, DDRGK1, STAG2, TM2D3, AP3S1, RPL14, LRRC40, ITPA, CYTH1, BRPF1, PAF1, CBY1, CDK5RAP3, TAF9

Decreased expression (300):
SEMA3D, RIMS1, LOC440434, PRKAR2A, ASB1, CDKN3, PICK1, TOX4, HIPK3, ACAD8, VDAC1, QRSL1, PEX3, TSR2, TNPO2, TTC22, ROCK2, ZNF571, MED20, ZNF253, CAPNS1, TBX21, DOLPP1, PIGCP1, SENP2,
MET, GOT2P1, TM9SF4, VAMP5, BMP8A, EPM2A, RALYL, OGFOD1, FASTKD4, CTBP1, DDB1, WASHC2A, UBE3B, MEG3, TAF6L, PLAGL2, GNA11, HLCS, ATP6V1D, ASMTL-AS1, MYL7, MED12, DNAH3, JUND, ZFYVE21,
PBXIP1, AGPAT1, EPHX1, TEX2, MRTFA, WBP2, ABCC9, KDM4C, EXTL3, TCL6, GGCX, CD207, LSM2, RORC, CCNI, FASTKD2, KIF22, UBE2N, RNPEPL1, MGRN1, C4BPA, KRT6B, HOMER2, DHRS3, NUTF2,
ATP6V1B2, ZDHHC3, MSH5, NR2F6, CSH1, MAP3K7, NPM3, LILRB5, PRKAG1, NUDT17, HAVCR1, INPPL1, CHPF, ZNF195, EEF1E1, KLRK1, NF1, RAB11FIP5, RBM23, RSL24D1, FAHD2A, DCTN4, SERPINA4, BLTP1, CYB5R4,
ATRN, PRPS1, S100A1, EXOC5, LIMK1, MAPK14, AP5S1, PCGF3, RBFOX2, FKBP1A, ALS2CL, POLR2G, DIO3, MALL, TFF1, NBPF14, MCAT, DAZAP1, SHOX2, B3GNT1, IFNA17, PA2G4, ARHGEF1, USPL1, ITGA2,
DTX2P1-UPK3BP1-PMS2P11, ZNF207, MAVS, GET3, CDK4, RYK, SUMO4, STAT5B, KPNA6, THTPA, SLC3A1, ELAVL1, PHF10, CAPRIN1, KCNQ2, TBL1XR1, IL2RG, PARVB, RBM12B-AS1, MTUS1, MAP3K13, HSF1, AP2A2, CSPG4P1Y, N4BP3,
RMND1, VDAC3, SYT2, LARP1, ZFTRAF1, UBE2E1, YIPF5, UBL3, TAS2R3, OS9, MEN1, AFF3, EVL, CNR2, CAPZB, HUS1, MGAT2, AIP, DIO1, ADD1, RNASEH2A, H2BC5, RNF121, SALL2, RAB30,
PLAA, AK2, SLC25A46, NR4A1, ETHE1, CACNA2D1, CD248, ERGIC3, PABPN1, JPH2, S100A13, TNFRSF8, ARL1, NAPG, GPHN, SOCS6, TSPAN31, SEPTIN9, POU4F2, NECTIN1, ATN1, AIDA, ATG5, ASTL, UBXN4,
SCNN1A, PEX5, ELSPBP1, CYB5R1, SUPT6H, ZBTB22, ZNF816, TLE5, KLK1, L1TD1, CLN5, ATP5PD, PI4K2A, SLC41A3, GRM6, RNF19B, FGF5, TAB2, CREBZF, PPP3R1, HPD, RBMX2, ELF2, PATZ1, TEC,
BSG, PAFAH1B1, EXOSC4, FSCN3, LSM8, IL17RC, POLR2K, ALDH3A2, ZNF239, NEBL, PRUNE1, RBMS3, GBF1, ARMC6, PER2, TTLL5, GPS1, TMEM230, ZNF133, PTPRO, SMAD4, NME6, CAMK1, HOXD1, CHMP6,
PDXDC1, RBBP4, PAK2, PFN1, ALDH18A1, TXN2, INHBC, MID1IP1, MOCOS, SERPINB6, SLC11A1, FLOT1, SSTR2, DEFB126, PSME3, RAB22A, HSPB7, MAP1LC3B, SMG6, ATG13, SATL1, CCNK, USF2, PPOX, SNX15,
PDK3, SERPINB13, CSF1, TPP2, CITED2, DHRS11, CHRNB1, ALKBH1, GON4L, H1-0, CAPN7, GLYR1, SNHG14, TJAP1, TRIM27, SNRPD2, QTMAN, DYNLRB1, PCDHGA1, GAS2L1, POLD3, RBBP9, CHP2, MLLT10, ADGRG3
